Weill-Marchesani syndrome
Danio rerio, Alliance of Genome Resources disease annotations

A syndrome characterized by short stature, brachycephaly and other facial abnormalities, brachydactyly, joint stiffness and distinctive ocular abnormalities.

Identifier: DOID:0050475
Synonyms: congenital mesodermal dysmorphodystrophies; congenital mesodermal dysmorphodystrophy; congenital mesodermal dystrophy; Marchesani Syndrome; Marchesani-Weill syndromes; spherophakia brachymorphia syndrome
Parent terms: is a autosomal genetic disease; is a syndrome; is a Hereditary Eye Diseases; is a Multiple Abnormalities; is a Dwarfism
Child terms with annotated genes: Weill-Marchesani syndrome 1 (1); Weill-Marchesani syndrome 2 (1); Weill-Marchesani syndrome 4 (1)
Evidence codes: IEA electronic annotation

Associated genes (5):
- tnfa (tumor necrosis factor a (TNF superfamily, member 2)): marker via orthology, IEA based on TNF (Hsa)
- adamts17 (ADAM metallopeptidase with thrombospondin type 1 motif, 17): implicated via orthology, IEA based on Adamts17 (Mmu)
- fbn1 (fibrillin 1): implicated via orthology, IEA based on FBN1 (Hsa), Fbn1 (Mmu)
- tnfb (tumor necrosis factor b (TNF superfamily, member 2)): marker via orthology, IEA based on TNF (Hsa)
- adamts10 (ADAM metallopeptidase with thrombospondin type 1 motif, 10): implicated via orthology, IEA based on Adamts10 (Mmu)
